GO term: L-tryptophan:2-oxoglutarate transaminase activity
Species: Arabidopsis thaliana
Database: Gene Ontology annotations
Description: Catalysis of the reaction: L-tryptophan + 2-oxoglutarate = indole-3-pyruvate + L-glutamate.
Identifier: GO:0050362
Synonyms: L-tryptophan:2-oxoglutarate aminotransferase activity; tryptophan aminotransferase activity
Parent terms: is a aromatic-amino-acid:2-oxoglutarate transaminase activity
Aspect: molecular function
Evidence codes: EXP inferred from experiment; IDA direct assay; IEA electronic annotation; ISS sequence or structural similarity

Genes annotated directly (4):
- AT1G80360 (Pyridoxal phosphate (PLP)-dependent transferases superfamily protein): enables, EXP PMID:26163189; IEA
- TAA1 (uncharacterized protein): enables, IDA PMID:18394996; IEA
- TAR1 (tryptophan aminotransferase related 1): enables, IEA; ISS PMID:18394997
- TAR2 (tryptophan aminotransferase related 2): enables, IEA; ISS PMID:18394997

Shown not to apply (1):
- CORI3 (Tyrosine transaminase family protein): enables, IDA PMID:12525491
